Organism: Saccharomyces cerevisiae S288C
Source: Saccharomyces Genome Database phenotype annotations

Genes whose perturbation gives this phenotype (1):
- ECM25 (Ecm25p): null, classical genetics, rapid loss of polarized endocytosis directed towards the bud tip in stressed cells after treatment w PMID:34010635

Phenotype: endocytosis: abnormal (hydroxyurea)
Parent terms: is a endocytosis: abnormal
